Organism: Homo sapiens
Source: Probes & Drugs

Targets (7):
- GRIN1 (glutamate ionotropic receptor NMDA type subunit 1): biochemical pActivity 7.89
- GRIN2A (glutamate ionotropic receptor NMDA type subunit 2A): biochemical pActivity 7.89
- GRIN2B (glutamate ionotropic receptor NMDA type subunit 2B): biochemical pActivity 7.89
- GRIN2C (glutamate ionotropic receptor NMDA type subunit 2C): biochemical pActivity 7.89
- GRIN2D (glutamate ionotropic receptor NMDA type subunit 2D): biochemical pActivity 7.89
- GRIN3A (glutamate ionotropic receptor NMDA type subunit 3A): biochemical pActivity 7.89
- GRIN3B (glutamate ionotropic receptor NMDA type subunit 3B): biochemical pActivity 7.89

Compound: PD183293
